Gene set: Average total household income before tax 738
Species: Homo sapiens
Database: Enrichr library UK Biobank GWAS v1
Set type: genes mapped to variants associated with a trait
Resource: https://www.ukbiobank.ac.uk/tag/gwas/

Genes (81):
- TNIK (TRAF2 and NCK interacting kinase)
- PDHA2 (pyruvate dehydrogenase E1 subunit alpha 2)
- ST3GAL3 (ST3 beta-galactoside alpha-2,3-sialyltransferase 3)
- FOXP1 (forkhead box P1)
- BCL11A (BCL11 transcription factor A)
- MMS22L (MMS22 like, DNA repair protein)
- PPP2R2D (protein phosphatase 2 regulatory subunit Bdelta)
- NSF (N-ethylmaleimide sensitive factor, vesicle fusing ATPase)
- CELF4 (CUGBP Elav-like family member 4)
- GULP1 (GULP PTB domain containing engulfment adaptor 1)
- LRP1B (LDL receptor related protein 1B)
- GIP (gastric inhibitory polypeptide)
- ELAVL2 (ELAV like RNA binding protein 2)
- FSHR (follicle stimulating hormone receptor)
- CRYBA1 (crystallin beta A1)
- ARAP3 (ArfGAP with RhoGAP domain, ankyrin repeat and PH domain 3)
- ADH1B (alcohol dehydrogenase 1B (class I), beta polypeptide)
- NFIX (nuclear factor I X)
- CADM2 (cell adhesion molecule 2)
- CABCOCO1 (ciliary associated calcium binding coiled-coil 1)
- CENPW (centromere protein W)
- ESR1 (estrogen receptor 1)
- TSBP1 (testis expressed basic protein 1)
- SMARCA2 (SWI/SNF related BAF chromatin remodeling complex subunit ATPase 2)
- IFT46 (intraflagellar transport 46)
- SRPK2 (SRSF protein kinase 2)
- LCORL (ligand dependent nuclear receptor corepressor like)
- POM121C (POM121 transmembrane nucleoporin C)
- LINC01551 (long independently transcribed non-coding RNA 1551)
- NKX2-2 (NK2 homeobox 2)
- BARHL2 (BarH like homeobox 2)
- JMJD1C (jumonji domain containing 1C)
- CDH4 (cadherin 4)
- TCF4 (transcription factor 4)
- C6orf15 (chromosome 6 open reading frame 15)
- PHACTR1 (phosphatase and actin regulator 1)
- ELOVL7 (ELOVL fatty acid elongase 7)
- GLCCI1 (glucocorticoid induced 1)
- TNRC6A (trinucleotide repeat containing adaptor 6A)
- RBM6 (RNA binding motif protein 6)
- CRHR1 (corticotropin releasing hormone receptor 1)
- CCDC68 (coiled-coil domain containing 68)
- TTLL11 (tubulin tyrosine ligase like 11)
- SGIP1 (SH3GL interacting endocytic adaptor 1)
- FOXP2 (forkhead box P2)
- RUNX1T1 (RUNX1 partner transcriptional co-repressor 1)
- SEMA3A (semaphorin 3A)
- LONRF2 (LON peptidase N-terminal domain and ring finger 2)
- SMIM15 (small integral membrane protein 15)
- TLE4 (TLE family member 4, transcriptional corepressor)
- LRRN2 (leucine rich repeat neuronal 2)
- ERBB4 (erb-b2 receptor tyrosine kinase 4)
- AFF3 (ALF transcription elongation factor 3)
- PPID (peptidylprolyl isomerase D)
- DENND1A (DENN domain containing 1A)
- PTPRF (protein tyrosine phosphatase receptor type F)
- NCR3 (natural cytotoxicity triggering receptor 3)
- LRRC37A (leucine rich repeat containing 37A)
- NUPR1 (nuclear protein 1, transcriptional regulator)
- ITPR3 (inositol 1,4,5-trisphosphate receptor type 3)
- KANSL1 (KAT8 regulatory NSL complex subunit 1)
- MOV10L1 (Mov10 like RNA helicase 1)
- LRATD2 (LRAT domain containing 2)
- PLCL1 (phospholipase C like 1 (inactive))
- RPS26 (ribosomal protein S26)
- SAMD9 (sterile alpha motif domain containing 9)
- ADD1 (adducin 1)
- ZSWIM6 (zinc finger SWIM-type containing 6)
- FARP1 (FERM, ARH/RhoGEF and pleckstrin domain protein 1)
- RHOA (ras homolog family member A)
- TOP2A (DNA topoisomerase II alpha)
- PARD3B (par-3 family cell polarity regulator beta)
- LARGE1 (LARGE xylosyl- and glucuronyltransferase 1)
- INSIG2 (insulin induced gene 2)
- KLHL29 (kelch like family member 29)
- POU3F2 (POU class 3 homeobox 2)
- CDC14B (cell division cycle 14B)
- TMTC2 (transmembrane O-mannosyltransferase targeting cadherins 2)
- PURG (purine rich element binding protein G)
- UBOX5 (U-box domain containing 5)
- STK4 (serine/threonine kinase 4)
